Organism: Homo sapiens
Source: Gene Ontology annotations
Aspect: biological process
Evidence codes: IDA direct assay

Genes annotated directly (1):
- HLA-DRB1 (major histocompatibility complex, class II, DR beta 1): involved in, IDA PMID:20543955

Shown not to apply (1):
LGALS9

Further genes annotated to more specific terms (29):
- CD28 (CD28 molecule)
- CD40LG (CD40 ligand)
- CD86 (CD86 molecule)
- CEBPB (CCAAT enhancer binding protein beta)
- CLECL1 (C-type lectin like 1)
- DDIT3 (DNA damage inducible transcript 3)
- FCER1G (Fc epsilon receptor Ig)
- FOXP3 (forkhead box P3)
- GATA3 (GATA binding protein 3)
- HAVCR2 (hepatitis A virus cellular receptor 2)
- HLA-E (major histocompatibility complex, class I, E)
- IL19 (interleukin 19)
- IL1RAP (interleukin 1 receptor accessory protein)
- IL20RA (interleukin 20 receptor subunit alpha)
- IL20RB (interleukin 20 receptor subunit beta)
- IL33 (interleukin 33)
- IRF4 (interferon regulatory factor 4)
- LEF1 (lymphoid enhancer binding factor 1)
- LGALS9 (galectin 9)
- MIR320A (microRNA 320a)
- NLRP3 (NLR family pyrin domain containing 3)
- PRKCQ (protein kinase C theta)
- PRKCZ (protein kinase C zeta)
- RARA (retinoic acid receptor alpha)
- SLC7A5 (solute carrier family 7 member 5)
- SYK (spleen associated tyrosine kinase)
- TNFSF4 (TNF superfamily member 4)
- ZFPM1 (zinc finger protein, FOG family member 1)
- ZP3 (zona pellucida glycoprotein 3)

GO term: regulation of interleukin-4 production
Any process that modulates the frequency, rate, or extent of interleukin-4 production.
Identifier: GO:0032673
Synonyms: regulation of IL-4 production
Parent terms: is a regulation of cytokine production
Regulates: regulates interleukin-4 production
Child terms with annotated genes: negative regulation of interleukin-4 production (5); positive regulation of interleukin-4 production (24)
